paraventricular nucleus, rostral part
Mus musculus, Enrichr library Allen Brain Atlas

Set type: genes expressed above or below the brain average in a brain structure
Resource: http://www.brain-map.org/

Up-regulated or higher (301):
Abat, Abhd8, Acadsb, Acap1, Adamts1, Adgrg1, Adra2a, Afp, Aida, Aldh4a1, Aldoc, Mak, Amhr2, Amy2b, Anapc4, Angpt1, Ankrd1, Ankrd2, Ankrd23, Hap1, Apoa5, Arhgap27, Arl10, Art5, Asb4,
Ascl2, Asl, Atad5, Ate1, Atoh1, Atp13a4, Atp13a5, Avp, Bahcc1, Baiap3, Bub3, C16ORF52, C17ORF80, C17ORF89, C2ORF49, Cadm1, Calb2, Calcr, Camsap1, Canx, Cartpt, Cbln4, Ccdc180, Ccdc78, Ccdc82,
Ccl24, Cd200, Cd99l2, Cgref1, Chrm5, Clcn5, Clec1b, Cnga4, Cnn2, Coq8b, Creb1, Crtc3, Cst3, Ctxn2, CYP2J2, Dapl1, Disp3, Dlk1, Dnai3, Dnajb9, Dnajc11, Donson, Dpysl5, Dync2h1, Dynlrb1,
Dynlt4, Ece2, Ednra, Efcab9, Epcam, Epo, Ern1, Erp29, Esr1, Esr2, Exoc3, Fads2, Fah, Faim2, Fam20b, Fbxo10, Fcgr2b, Fezf1, Fgfr3, Fhl1, Fign, Fktn, Foxj1, Frat1, Frmpd2,
Fscn2, Fxyd6, Gabrg1, Gabrq, Gad1, Gad2, Gal, Galr1, Gap43, Get1, Gja1, Glg1, Gnai2, Gnat1, Gnl3l, Got1l1, Gpld1, Gpr101, Gpr17, Gpr50, Gps1, Gpx3, Grap, Grb10, Grtp1,
Ngb, Guf1, Gys2, Hc, Hcrt, Hdac7, Hspa13, Huwe1, Hyou1, Ifit1, Ifne, Igsf8, Il27ra, Ints8, Isl1, Itga8, Itih3, Kcna5, Kcnip4, Kcnk7, Kcnmb1, Kcnq1, KIAA1024L, Krt8, Laptm5,
Lbx1, Lfng, LOC100507656, LOC728392, Lrrc15, Lrrc36, Ly6h, Ly96, Magel2, Maob, Mapk15, Marchf7, Mesd, Mindy4, Mov10, Mrgpre, Mzf1, N4bp1, N4bp2, Napepld, Nenf, Neu2, Nhlrc3, Nktr, Nnat,
Nol3, Nova1, Nr5a1, Nrsn1, Odad4, Oit3, Oprk1, Oprm1, Otp, Oxt, P3h3, Pcbp4, Pcdh17, Pcsk1n, Pdgfra, Pdxk, Peg10, Peg3, Pgrmc1, Pgrmc2, Pitpnm1, Plekhg1, Pmch, Podxl2, Poldip3,
Pou5f2, Ppp1r14c, Prkd3, Prmt2, Prpsap2, Prrt4, Psmb4, Pusl1, Qpctl, Rai14, Rbbp6, Rbm14, Rcn1, Rcn2, Rdh14, Rest, Rev3l, Rgs5, Rhbdd2, Rimklb, Rnpc3, Rpl19, Rpl31, Rpn1, Rps11,
Rps12, Rps2, Rs1, Rsbn1l, RSPH3, Rxfp3, Samsn1, Scg2, Sdc2, Sec61g, Sema6c, Sgms1, Sgsm1, Siglecl1, Six3, Slc13a5, Slc1a3, Slc33a2, Slc37a1, Slc41a1, Slc5a12, Slc6a11, Slitrk6, Sncg, Sod1,
Spag16, Spcs2, Spint2, Sptlc3, Sst, Stard3nl, Surf4, Syt4, Tacr3, Taf4b, Tbc1d8b, Tent5a, Tgds, Th, Thsd7b, Tial1, Tlr9, Tm4sf20, Tmco1, Tmed10, Tmem176a, Tmem176b, Tmx1, Tmx4, Tra2b,
Trhr, Tril, Trim45, Tro, Tspan32, Ttc12, Ttll8, Twist2, Ucn3, Usp11, Usp29, Vapb, Vat1, Vat1l, Vax1, Wsb1, Yod1, Zcchc12, Zcchc18, Zdbf2, Zfp280d, Zfp407, Zfp57, Zmym3, ZNF519,
Zswim2

Down-regulated or lower (300):
Hspb1, Taf5l, Marchf10, Cby2, Pop1, Ggt6, Igf2bp2, Ptafr, Rtl4, Cdcp1, Erf, Ldlrad3, Cxcr6, Rpf1, Smad6, Ccdc93, Klhl6, Stab2, Ptcd3, Mre11a, Rpa3, Mamdc2, Hnf1b, Wdr19, Ranbp17,
Mblac2, Zar1, Cela2a, Ncf1, Gpatch2, Actrt2, Gk, Spata3, Septin12, Man2a1, Mro, Rab44, Ubr7, Kctd5, Zfp580, Utp14a, Gprasp3, Psenen, Or6k2, LOC100505767, Hoxa6, Rnf182, Dna2, Pdzd8, Sesn2,
Cd40lg, Gbgt1, Pdlim4, Tatdn1, Erich6b, Aadacl4, Rxfp4, Dpp7, Rbak, Lactb, Cyp39a1, Nudt22, Nkain3, Skic3, Acsm4, Actl7a, Jpt2, Ccdc157, Lpin3, Tbxa2r, C19ORF18, C6ORF163, Efl1, Sytl1, Tbc1d22a,
Styk1, Nipbl, Mfsd8, Uts2r, Myo5b, Prkag3, Tmtc2, Napsa, Gata6, Fanca, Cdx4, Actr6, Asgr1, Polr1f, Fsip1, C1qtnf5, Irf4, Fpr2, Cpb1, Ikzf5, Tbp, Nlrp6, Ube2b, Gins3, Faf1,
Sertad3, Arhgef19, Il31ra, Arhgap15, Prkd2, Baz1a, TAS2R14, Phlda2, Fbxw9, C8b, Atg14, Abo, Slc28a1, Zdhhc3, Psd4, Zfp474, Hoxd1, Magea10, SLC22A25, Tmed7, Polr2h, Lrrc52, Esco2, Fkbp7, Tnni2,
Tgfbr2, Ints6l, Pinx1, Mad2l2, Zbtb43, B4galnt3, Nlrp12, Rrp1b, Pyroxd1, Rab23, Polr1b, Slc37a4, Pin4, Pcdhga6, Rbpjl, Epha2, Plk1, Depdc1a, Apobec2, Mia2, Vnn1, Zbtb25, Uba1, Mrpl46, Mageb18,
A4gnt, Saxo4, Ankrd29, Mknk2, Ptpre, Lrrc39, Pbk, Hapln1, Osr1, Zfp710, Hltf, Tas1r2, Arl6ip6, Hsd17b1, Traf3, Guca2a, Bri3, Or6b1, C15ORF61, Lrrc56, Otc, Pgap3, Lamtor3, Cplx3, Or2c1,
Umodl1, Slc41a2, S100a14, Etv1, Sctr, Abca6, Cldnd2, Cpa2, LOC101928761, Nmrk2, Itgb4, Ankle1, Zfp422, Ctbs, Gpr150, Ppp1r14d, Pla2g4b, Trdmt1, Tbr1, Cyb5d2, Slc37a2, Tmed5, Clip1, Taar2, Tbx22,
Ube2g1, Eri2, Soat1, Gcdh, Tfdp2, Neto2, Tmem81, Duoxa2, C19ORF67, C11ORF88, Cfap70, Gna13, C7ORF62, Mkks, Glb1l2, Fbxl14, Ttll6, Apobec4, Sf3b3, Dnm2, Mettl4, Tafa4, C16ORF86, Unc50, Fbxl9,
Btbd16, Crygd, Sgms2, REN, Hspb2, Ffar3, Fcamr, Mmp8, Kcnk6, Ocstamp, Tcaf2, Mark2, Plscr5, Tmem60, Hyal2, C10ORF107, Stat5a, Hmgcl, Cfap251, Tiprl, Gtf2a1, Spata19, Cpn2, Heatr3, Mutyh,
Def6, Fam3b, Chit1, Dio3, Mlxip, Il10ra, Ang, Oaz3, Pkib, Ttc9, Ipp, Taf2, Pabpc1l, Acbd7, Mthfd2l, Mybphl, Rbm28, Dnai1, Trim38, Erbb3, Ecm1, Cdk5, Mageb5, C11ORF86, Otop1,
C1ORF56, Rbpj, Osm, Zwilch, Esf1, Exoc2, Apoa2, Spic, Gpr18, Kif17, B3gnt3, C9ORF43, Nudt6, Slc30a8, C1ORF162, Tmc5, Pxmp4, Slc46a1, Armc3, Snx17, Mmp2, Pter, Rnf181, Ptpmt1, Clec12b
